Organism: Homo sapiens
Source: ChIP-Atlas target genes
Method: ChIP-seq peaks within 5 kb of the transcription start site, averaged over public experiments; at most 1,000 genes are listed

Genes ranked by mean peak score (1000):
RBM17 MRPL34 DDA1 ABHD8 BRD3OS OGDH ZNF491 HSD3B7 IL10RB HGC6.3 LOC107986453 DUX4 MOB1A TRPC4AP PPP2R1A RAB18 EPS8L1 RIF1 COLGALT1 PTK6 ANXA9 DPH7 ACTL6A DRD2 ZNF609
OR7C1 OR7A5 RNF187 DNTT NBPF26 CRYAB C11orf52 COL23A1 TMEM91 ABAT DIXDC1 TSGA10 C2orf15 CCL1 CACNB2 CCSER1 CCDC88B HHLA1 CD74 RFC2 TMEM184A KLK3 CHRDL2 DGKB MRPL28
MORN3 KIF3B SMAP1 GABARAPL2 EPHA1 RGR LRIT1 P2RX1 OR4N2 RETNLB MTFP1 EEF2K LMO2 TBPL1 SVIP SLC25A34 ZC3H7A TPGS1 TFR2 CYP27C1 CD37 SERINC4 HYPK PIP4P1 TMEM101
KRT19 RBM43 ZNF737 CCDC89 MICAL1 GAR1 TCP11L2 PYGM KCNA2 DPP7 TMEM229B GMIP COPS7A ASB8 B4GALNT4 CCK NAGLU TLN2 NOMO3 NOMO1 FOXN2 CCNA1 TMEM185B PFDN5 RNF11
HMGN2 ZNF510 HNRNPA0 ZNF451 SLC44A3 MRPL58 CAMTA2 TP73 SLC3A2 CXCR5 STEAP3 MRPS9 TPRKB LRRC37B CDH5 NFATC4 C12orf56 SLC12A4 CLEC18C MAP1LC3A INSIG1 GMDS YKT6 H4C4 RPS5
HDAC6 DOK7 ZNF136 TRMT1 TSC22D4 NYAP1 CCDC110 TRPM6 SLC17A7 HMCN2 SCRN3 CIRSR MREG ACAD9 TATDN2 RBFOX3 CDK2AP1 RTP5 EID1 UBFD1 IGFBP5 EARS2 HEPN1 CCL28 MSGN1
CLEC19A HACL2 CHD7 ZMYM2 TMC2 GNG8 AKAIN1 TMEM177 SPRR2F LSP1 CLASP2 SERPINF2 P4HB NDUFB8 HIF1AN CCDC200 PBLD LYSMD2 HNRNPH3 AACS UQCR11 RNF212B NRXN1 NBPF14 SMIM5
MMP23B KDM4C GLI1 RPL14 TAS2R40 SVIL NOMO2 DEPP1 CYBA DMPK SLAIN1 SLC29A1 MYMX ERCC1 CCER2 TARS1 LMTK1 SH3PXD2A HNRNPL CA7 F11R ACBD5 CHAF1B SULT2B1 NT5M
METTL16 TECPR1 KRT81 OR4Q3 MFAP4 MARCHF10 TRRAP NET1 HSPG2 GGTA1 CHCHD3 REM2 LGSN CDRT15L2 CORO2A AFAP1 ZNF787 REXO5 ERI2 SETDB2 RFX1 INPPL1 HMGCL CAB39L YPEL5
CELF6 TRMT10A MTTP MRPL37 CYB5R5 PTBP1 BORCS6 SAMTOR B3GALT5 PC LY6K XRCC1 CEP250 CALCOCO2 TMCC1 CMBL ARSA APOBEC2 WDR55 MED25 FUZ WIZ DUSP10 SLC66A1 AKR7A2
ERMN RGS3 KDM4B MEF2D HMGN4 ALDH7A1 ZBTB6 TMF1 MARVELD3 HTR3C HMGCR GRIP1 ZNG1A ZNF408 UFSP2 TAF13 SCGB1C1 CIMAP1A CFAP96 ARHGAP1 TUBB8B TTC16 PTRH1 PRR15L GRN
STK39 ST18 IL17RE CLTCL1 CHRNG POC1A FGF11 CHRNB1 CANT1 XPR1 RPH3AL GRB2 ENOX1 CYB5B ZNF7 TET1 RSL24D1 RNF43 RNASE7 RNASE13 AKAP9 AAAS FMO1 ACBD7 KLHDC8A
PRSS37 MYCL KCNE3 RIMS3 NDUFA6 KLHL33 GIPC1 CRTAP SCPEP1 JAKMIP2 HIPK3 SNAI2 CLSPN ASPRV1 ZNF326 PSENEN OSBP CBS FUT1 FGF21 ELOB NR1D1 NAGK NAA60 CHRNA1
LY6G6F-LY6G6D LY6G6F LY6G6D ATF3 UPF3A PRMT2IP STRADA FBN3 DNAJC12 RBIS PPP6R1 PPARG OSBP2 EXD2 SERTAD3 LCAT DMXL1 ANAPC10 ABCE1 TRAF4 PRR13 GPSM1 SMAD5 POLR2J2 FOXP2
TMEM271 USP14 SPPL2C RIOK2 PTPN6 IRAK1BP1 CMKLR2 CYTIP C12orf57 SHCBP1 FKBPL CHRNA7 ATF6B INA PTPRD BMF ZNF835 MGAT5 KAAG1 HHIPL2 DCDC2 CHKA GUK1 WSCD1 THEMIS2
SUCO SPC24 MRPS11 MRPL46 ZNG1E VPS37A POT1 PLRG1 NXN EEF1A1 CNOT7 ZNF799 THBS1 TESPA1 IP6K3 HYLS1 CARD8 C22orf39 GPAM CD300E TCP11X2 TCP11X1 SCAF11 PRR27 PPP1R3G
NEFH ANKRD2 SPO11 SNX31 SCNN1A RRP1B LTBR HSF2BP ABCD2 TXNDC9 EIF5B AKR1A1 USP4 TUBA1A SEC14L1 PHLPP2 GADD45GIP1 BBS12 CLDN14 PSMD8 OC90 PSMD10 FGF6 CCDC15 ATG4A
RNF183 PRDM7 PLAC8 MTMR1 CXXC1 DHDDS PPP2R1B NME7 MED16 BLZF1 ZFYVE28 SHROOM1 SERPINI1 RABGGTA PDCD10 NPPA EPGN CFAP99 SPAG9 PLIN5 LRG1 LOXL3 FLJ44635 DOK1 CA9
APC ABCA7 TM4SF4 SLC25A19 SECTM1 REPIN1 KRTAP1-1 ZNF215 TWSG1 PSMB2 CYP19A1 BCO1 ZNF829 ZNF568 STAM SMIM29 LHFPL5 FNDC5 SELENOH PDZRN3 DNAH5 C1QTNF1 ZNF383 TERT LINGO3
INPP4B CAAP1 RIOK3 KAT2B FAM178B TRIP4 NEK6 LACTBL1 GCG CRNN XKR4 TAF10 SYNPO2 RABGAP1L NAA38 LRRIQ3 FRMD5 FPGT-TNNI3K FPGT CHD3 ZSCAN4 SRM MMADHC H2BC5 H1-4
SPOCK2 NME1-NME2 NME1 DLL3 COA7 USP54 TIPE1 ROBO3 DNAAF3 CDIP1 FGD4 SPDYE14 SPDYE10 AICDA ZNF160 TDRKH TBC1D3JP TBC1D3I TBC1D3H TBC1D3G TBC1D3D SMIM14 RPGRIP1L FTO CYSTM1
SNURF SNRPN PTH2 MVK GFY FZR1 ANKEF1 OSBPL7 NBPF9 MYO7B WDTC1 TELO2 MPRIP B3GNT2 ZFP3 SNAI3 OPTC C6orf89 C16orf86 SPON2 SPATA4 MOB4 CDC14A AKNAD1 AFF4
ABCC10 SPOCK1 RSPH10B2 RSPH10B PPID POLRMT NPEPL1 HDAC1 DUSP26 ADCK5 STK36 RNF25 NEBL NBEAL1 LRBA EXOC4 DAPL1 CD274 C10orf120 ZNF26 NR4A1 KIAA0513 CDC27 B3GALT2 TCF4
SEC16B PRSS53 NUMBL LONRF3 KCTD17 CLIC4 PRR3 GNL1 EZR ROBO2 NOD2 NEK2 MKS1 JUND AGO1 TMEM35B SH2D6 NDUFAF3 DALRD3 CBX5 RPP25 PPFIBP2 MRPL53 CHD4 PPP1R17
POMZP3 ICE1 CYB5R1 PRR14 PHF19 MKLN1 DIS3L SEC63 MTMR4 LTBP2 DEDD ADCY3 THNSL1 RUNDC1 PTGES3L-AARSD1 PTGES3L YTHDC1 TCAIM RAP2B MARS1 EPHX1 ASRGL1 ARHGAP9 SLC35E2A RAB27A
LCK ENTREP1 FAM167B DPH2 B4GALT2 ATP6V0B SELENOM MLEC ZNG1B TBC1D10B REM1 MYL11 DEFB124 CMAS ST8SIA5 SCG3 RASA4 NTAN1 CRB1 ACTC1 IQCB1 EAF2 BTBD3 ZMAT4 SPMAP2
SYBU SH3BGRL3 POMT2 LOXHD1 HOMEZ GSTZ1 ERICH3 KCNIP2 FAM174A CABLES2 VPS35L UBQLN3 SPHK1 RBPJ KIAA1191 ARL10 CASD1 WWTR1 USP9X RASSF8 PRMT6 KCNJ11 MORC4 IQCF3 DNAJC28
CLEC1A UGT1A9 SULT4A1 POLA2 NMNAT3 LOC100421372 HUS1B HSPA14 CDNF TRAFD1 TOGARAM1 RBCK1 KLHL28 GRIN2C GPR180 IL40 AKR1C2 TPPP3 TMEM87B SPATA31A7 SPATA31A5 RHOF DRP2 CLIP4 ARID3B
TNFSF15 HINT3 GATM CSRP1 C15orf62 ANKK1 SCGB1C2 RSPH3 TSLIG3A AP3D1 TUBA4B TUBA4A STK16 MAPKAPK5 MAD2L1 LZTS2 GLB1L CNBD2 TIAM2 TAFA5 SLC35E2B RBM18 PARP16 MRRF IMPG1
HIP1 CDK3 ACP4 TACR2 RTBDN PLCD3 C5AR1 ACBD4 INAFM2 IL17RB CHDH ATP2C1 ZP3 ZNF385A TSTD2 NCBP1 MC2R LIMK2 HSP90AB1 HNRNPLL BCAS3 USP30 UBL4B TXNDC5 SVOP
SENP2 RIPPLY3 MRPL44 ARL4A AHCYL2 TLCD1 PROX1 NEK8 LHX3 CPNE5 TADA2B SLF2 RPS19 RIMBP3C RIMBP3B OXT MED15 FLNC CFAP184 ZNF182 VAMP1 SPACA5B SPACA5 SLC35H1 NDUFAF1
NCOA1 CYB561 ARHGEF37 VPS26C UCP2 PDE8A MICOS10-NBL1 MICOS10 MAP4 FABP7 AP1G1 ACOT7 TRPA1 SHISAL2B TCHH PCDH15 ITGB3BP EFCAB7 EDEM2 ADH1B TMPRSS3 SPPL3 RGS10 PSMC3 HOOK2
ERCC4 BCDIN3D TSKU NBEA MT1X KRTAP5-1 CASTOR2 TMEM205 TMA16 SLC38A8 MYO18A CCDC159 AFG2A NUDT6 MOB3C MARK2 GFER FAM117B CHRNA6 TENT5B SEMA5B SAMD8 PRR5L DUSP13B ATP2B1
RUNDC3A FIGN FAM76A ZMYM4 TRIP6 MIOX MACROH2A2 GSPT1 CLK1 ADM2 SPATA31A3 KAT8 POU2AF3 CEP126 ATG4D ANGPTL5 ACSM6 VSX1 TRIM37 PDLIM4 P2RX7 LAPTM4B KRTAP16-1 KCNH8 FABP3
EVA1B DHRS7 CHMP3 TMEM9B SHC2 NDUFB2 MRPS17 AZGP1 ZNF385D TMEM39B SLC25A28 PXYLP1 PRRC2B BTC TMEM62 RPUSD2 RAB1A PIRT NOXO1 LIMS1 FRYL CDKN1A CCDC32 VASP TRAPPC9
SUN1 SRSF10 RECQL4 PPP2R2C PITPNM2 NUMA1 NPIPB9 LRTOMT LRRC14 DUSP12 NEUROD1 ZNF324B TMEM198 SCN9A RIMBP3 POLL KCNN3 GNB3 DPCD CHPF TAC1 PPM1K LRRC8A KYAT1 IQCH
EEF2 CDC7 ATAD3A ACSF2 AAGAB OBSCN DAXX CNTRL CLPSL1 C5 TIMM22 SLC66A3 ISG20 FANCC ETS1 MIR3667HG AP2B1 UBE2L3 TTC7A RFX5 NARS1 MPDU1 MCFD2 LOC100996842 LDAH
KATNIP GTF3C1 FLCN CD68 BTNL10P SHC3 RIN1 RAD9A PUM1 CSTL1 CDH12 TPCN1 TMPRSS9 E2F7 DNAJC11 CRKL ZBTB34 TMEM116 TDRD5 SYNJ1 SLC12A6 SEMA4B RPP25L IQCF6 ERP29
CRYBG3 BAALC TESK2 PHLPP1 PDS5B MB21D2 LOC102724951 LOC102724843 LOC102724219 KCNN2 URB2 TMEM88 TAF5L STAB1 PRIM2 NARF MSMB MRGPRE GALNT16 FAM161A COX5A CDC73 C9orf153 REXO2 MBP
GMPPB CPT1A CLIP3 CGN CAST ATP8B2 AMIGO3 RABEP2 FAM171A2 CTBS CHIA ABCG4 ZNF789 ZCCHC7 TUBB PIK3IP1 OR6F1 NEU1 MDC1 DIO2 C14orf93 AK7 TJP2 PRKG2 INTS9

Factor: ATOH1 (atonal bHLH transcription factor 1)
